GO term: hydro-lyase activity
Species: Schizosaccharomyces pombe
Database: Gene Ontology annotations
Description: Catalysis of the cleavage of a carbon-oxygen bond by elimination of water.
Identifier: GO:0016836
Parent terms: is a carbon-oxygen lyase activity
Child terms with annotated genes: 3-dehydroquinate dehydratase activity (1); 3-isopropylmalate dehydratase activity (1); aconitate hydratase activity (2); carbonate dehydratase activity (1); dihydroxy-acid dehydratase activity (1); enoyl-CoA hydratase activity (1); fumarate hydratase activity (1); homoaconitate hydratase activity (1); imidazoleglycerol-phosphate dehydratase activity (1); phosphopyruvate hydratase activity (2); porphobilinogen synthase activity (1); prephenate dehydratase activity (1); pseudouridylate synthase activity (1); tryptophan synthase activity (1); uroporphyrinogen-III synthase activity (1); 4-alpha-hydroxytetrahydrobiopterin dehydratase activity (1); dTDP-glucose 4,6-dehydratase activity (1); (3R)-hydroxyacyl-[acyl-carrier-protein] dehydratase activity (2); glyoxalase III activity (6); methylthioribulose 1-phosphate dehydratase activity (2); ATP-dependent NAD(P)H-hydrate dehydratase activity (1); D-glutamate cyclase activity (1); UDP-glucose 4,6-dehydratase activity (1); tRNA threonylcarbamoyladenosine dehydratase activity (1)
Aspect: molecular function
Evidence codes: IEA electronic annotation; ISM sequence model

Genes annotated directly (2):
- nnr2 (NADHX dehydratase Nnr2): enables, IEA
- omt2 (4-alpha-hydroxytetrahydrobiopterin dehydratase): enables, ISM

Further genes annotated to more specific terms (30):
aco1 aco2 aro1 dgc1 eno101 eno102 fas1 fum1 hem2 hem4 his5 hsp3101 hsp3102 hsp3103 hsp3104 hsp3105 htd2 ilv3 leu2 lys2 mde1 nce103 pha2 phs1 sdj1
SPOM_SPAC9.06C SPOM_SPBC1861.05 tcd1 tgd1 trp2
